# heparan sulfate proteoglycan biosynthetic process (GO:0015012)

Organism: Caenorhabditis elegans
Source: WormEnrichr library GO Biological Process AutoRIF
Set type: genes linked to the term through PubMed papers that mention both

Genes (51):
- cdh-4 (Cadherin-4)
- cfz-2 (Frizzled-2)
- chst-1 (Carbohydrate sulfotransferase chst-1)
- crt-1 (Calreticulin)
- dbl-1 (Protein dbl-1)
- dpy-21 (Lysine-specific demethylase 9)
- eel-1 (HECT-type E3 ubiquitin transferase)
- efn-4 (Ephrin-4)
- egl-15 (Myoblast growth factor receptor egl-15;receptor protein-tyrosine kinase)
- egl-17 (uncharacterized protein)
- egl-20 (Protein Wnt)
- epi-1 (Laminin-like protein epi-1)
- gpn-1 (GlyPicaN)
- hse-5 (D-glucuronyl C5-epimerase)
- hst-2 (Heparan sulfate 2-O-sulfotransferase hst-2)
- hst-3.2 (Sulfotransferase domain-containing protein)
- igdb-2 (Ig-like and fibronectin type-III domain-containing protein 2)
- let-23 (Receptor tyrosine-protein kinase let-23;receptor protein-tyrosine kinase)
- let-268 (Procollagen-lysine,2-oxoglutarate 5-dioxygenase)
- lig-4 (DNA ligase IV)
- lin-35 (Retinoblastoma-like protein homolog lin-35)
- lon-2 (LONg)
- mab-5 (Homeobox protein mab-5)
- mec-8 (RRM domain-containing protein)
- mig-13 (Abnormal cell migration protein 13)
- mig-5 (Segment polarity protein dishevelled homolog mig-5)
- mom-5 (Protein mom-5)
- ptp-3 (Tyrosine-protein phosphatase Lar-like;protein-tyrosine-phosphatase)
- pyr-1 (Glutamine-dependent carbamoyl-phosphate synthase)
- rib-1 (Exostosin-1 homolog)
- rib-2 (Exostosin-like-3 homolog)
- sax-7 (Fibronectin type-III domain-containing protein;Neuroglian)
- sdn-1 (Syndecan;putative syndecan)
- slt-1 (Slit homolog 1 protein)
- smu-1 (Smu-1 suppressor of mec-8 and unc-52 protein)
- smu-2 (Smu-2 suppressor of mec-8 and unc-52 protein)
- sqv-1 (UDP-glucuronate decarboxylase)
- sqv-2 (Beta-1,3-galactosyltransferase sqv-2)
- sqv-4 (UDP-glucose 6-dehydrogenase)
- sqv-5 (Chondroitin sulfate synthase sqv-5;Hexosyltransferase)
- sqv-6 (Xylosyltransferase sqv-6;protein xylosyltransferase)
- sqv-7 (UDP-sugar transporter sqv-7)
- sqv-8 (Galactosylgalactosylxylosylprotein 3-beta-glucuronosyltransferase sqv-8)
- syx-4 (Putative syntaxin-4)
- unc-112 (Protein unc-112)
- unc-129 (BMP-like protein unc-129)
- unc-40 (Netrin receptor unc-40)
- unc-5 (Netrin receptor unc-5)
- unc-52 (Basement membrane proteoglycan;Basement membrane-specific heparan sulfate proteoglycan core protein;Ig-like domain-containing protein)
- unc-6 (Netrin unc-6)
- zfp-1 (Zinc finger protein zfp-1)
